# regulation of neuroblast proliferation

Organism: Canis lupus familiaris
Source: Gene Ontology annotations
Aspect: biological process
Evidence codes: IBA biological aspect of ancestor; IEA electronic annotation

Any process that modulates the frequency, rate or extent of neuroblast proliferation.

Genes annotated directly (3):
- LRRK2 (leucine rich repeat kinase 2): involved in, IEA
- SIX3 (SIX homeobox 3): involved in, IEA
- TAFA1 (TAFA chemokine like family member 1): involved in, IBA; IEA

Further genes annotated to more specific terms (13):
- ACAN (aggrecan)
- BCAN (brevican)
- CTNNB1 (catenin beta 1)
- DCT (dopachrome tautomerase)
- DISC1 (DISC1 scaffold protein)
- FZD3 (frizzled class receptor 3)
- HAPLN1 (hyaluronan and proteoglycan link protein 1)
- HAPLN2 (hyaluronan and proteoglycan link protein 2)
- HAPLN4 (hyaluronan and proteoglycan link protein 4)
- KDM1A (lysine demethylase 1A)
- NCAN (neurocan)
- SMARCD3 (SWI/SNF related, matrix associated, actin dependent regulator of chromatin, subfamily d, member 3)
- VCAN (versican)

Identifier: GO:1902692
Parent terms: is a regulation of neural precursor cell proliferation
Regulates: regulates neuroblast proliferation
Child terms with annotated genes: positive regulation of neuroblast proliferation (13)
